GOBP_VITAMIN_TRANSMEMBRANE_TRANSPORT
Mus musculus, MSigDB 2026.2.Mm, GO biological process

vitamin transmembrane transport

Exact source: GO:0035461

Members (23):
Slc25a19, Slc5a6, Slc22a2, Abcc5, Slc47a1, Slc27a1, Slc25a32, Slc23a2, Slc47a2, Slc19a2, Slc19a1, Selenon, Stra6l, Lrp2, Slc19a3, Gc, Slc46a1, Lmbrd1, Rbp4, Slc22a1, Scarb1, Slc44a4, Slc23a1
